Organism: Homo sapiens
Source: Enrichr library ClinVar 2025
Set type: genes associated with a disease
Resource: https://www.ncbi.nlm.nih.gov/clinvar/

Genes (20):
- AIFM1 (apoptosis inducing factor mitochondria associated 1)
- ATP6V0A4 (ATPase H+ transporting V0 subunit a4)
- CDH23 (cadherin related 23)
- DTD1 (D-aminoacyl-tRNA deacylase 1)
- ESPN (espin)
- GABRA1 (gamma-aminobutyric acid type A receptor subunit alpha1)
- GJB2 (gap junction protein beta 2)
- GSDME (gasdermin E)
- KCNE1 (potassium voltage-gated channel subfamily E regulatory subunit 1)
- LARS1 (leucyl-tRNA synthetase 1)
- MYO3A (myosin IIIA)
- NEFL (neurofilament light chain)
- SLC12A2 (solute carrier family 12 member 2)
- SLC19A2 (solute carrier family 19 member 2)
- SLC26A4 (solute carrier family 26 member 4)
- SLC52A2 (solute carrier family 52 member 2)
- SYCP2 (synaptonemal complex protein 2)
- TENM1 (teneurin transmembrane protein 1)
- TMIE (transmembrane inner ear)
- WFS1 (wolframin ER transmembrane glycoprotein)

Set: SENSORINEURAL HEARING LOSS DISORDER
